Set: Enterocyte
Species: Homo sapiens
Database: Enrichr library Jensen TISSUES
Set type: genes or proteins expressed in a tissue or cell type
Resource: http://tissues.jensenlab.org/

Genes (15):
CBLIF CYBRD1 FABP6 HEPH HFE MGAT1 MYO5B S100G SLC10A2 SLC11A2 SLC30A4 SLC39A5 SLC51A SLC51B TMPRSS15
